Organism: Homo sapiens
Source: ChEA3 tissue library, adipose
Content: genes co-expressed with the factor in samples of this tissue

Co-expressed genes (300):
SNAI1, MEX3B, ACTG1P15, CHMP1B, ID2, RP11-255I10.1, GDF6, ANKRD37, ID3, THBS2, PI16, COL12A1, CDH2, SGK1, LIMS4, IER2, DACT1, SERPINE2, MEGF6, KRT8P18, RP13-824C8.2, HAPLN1, KCNE4, AC009362.2, IER3,
PAPPA2, RP11-407P2.1, WNT4, RP11-306I1.1, COMP, CLCF1, COL16A1, C5orf46, NALCN, RP11-333A23.2, KRT87P, DUSP2, RPS27P14, GATA6, PODNL1, ITPRIP, GAPDHP38, PDE1C, BHLHE40, NPY4R, TGIF1, KRT7, KRT18P22, P4HA3, RPS26P4,
BAMBI, TPM1, RUSC2, PPP1R15A, HMGN2P17, EEF1B2P4, KCNH1, NFKBIZ, RAB33A, NPY4R2, ACTBP9, SMYD3, AC016739.2, SMAD7, KRT18P16, NR4A2, PTPRN, IGFBP3, HTR2A, JMJD6, KRT18P39, ISLR, HERPUD1, PLPP4, KRT34,
MT1B, RPSAP43, RP11-621K7.1, SLC9A7P1, CH507-42P11.8, GABRA5, SNX25, RPSAP53, GLS, INHBA, RPS20P5, RP4-725G10.3, SULF1, QSOX1, CXCL2, AC004231.7, RPS3P6, NR4A1, RPS4XP11, ITGA11, DEPTOR, UNC13A, H1-9P, GALNT10, CNN2P4,
MFAP3L, POTEF, RPL10P5, MN1, MUSK, GALNT12, PTGES, NUAK1, GRAMD2B, THBS1, RPS4XP18, ABC7-42404400C24.1, KCNK1, SLC22A15, RP11-439L8.2, RP11-92K2.2, ZMAT4, FER1L4, AMIGO2, NTNG2, CCL26, KLF4, POSTN, RP11-522B15.1, GAPDHP71,
CCN1, ZNF281, RPS4XP8, RPL31P28, PPIAP13, PTPRH, GLI2, GDF15, TCF21, COL5A1, CNN1, ENTPD7, CMKLR2, RP11-159J3.1, KCTD15, JUN, KRT18P9, ANTXR1, DNAJC1, RPL7P6, YAP1P1, RPL31P12, PRDM6, MORF4, KCTD16,
RP11-115L11.1, RP11-467L13.5, BGN, NFASC, UNC5B, RPS3AP25, SKIL, RDH10, GADD45B, MYH10, HEG1, ATF3, CHCHD4P5, OPCML, PRKCG, PLK3, FZD7, ZSWIM4, CEMIP, RP11-83J16.3, EXTL1, AP000620.1, RPS27AP3, EPHB3, CCN2,
JUNB, RPL27AP5, KRT18P14, GAPDHP60, LRRC71, MARCHF4, FGF7, SSTR1, SCARF2, MEDAG, FOSB, MTHFD1L, RP11-739N20.3, XPOTP1, RP11-339A7.1, DUSP1, LRP12, RP11-452K12.6, ACE2, TUBBP6, EGR3, RPL12P42, LDHAP3, SPOCK1, GSDME,
SLC2A3, MBOAT2, NGF, AC016831.6, GZF1, SH3RF1, LINGO2, MAFG, JDP2, FEZ1, DKK1, RP11-941H19.1, RRAD, TULP2, RP11-462D18.2, AC007041.2, CBS, RP11-324J13.1, TRH, PTP4A1, KIRREL3, DNAJB5, PTK7, FNDC1, RPL4P2,
HAS1, RP11-8J23.1, MICAL2, IL27, PSMD4P1, MSC, NAP1L1P3, STK24P1, BARX1, VGLL4, DSP, SERPINB7, IQCJ-SCHIP1, LMO7, RP11-570P14.1, CCL11, ADRA2C, TAFA5, BST1, FBN1, RP11-196G11.1, LRP4, RPL34P31, ADAM12, PDLIM2,
CNNM4, FZD8, RPL5P34, RP5-1057J7.1, HOMER1, STAC, WNT2, SERPINH1P1, RP11-779O18.2, CSRP1, ACTG1P14, NKX3-2, ACTG1P18, EGR2, CFAP96, B4GALT4, RPL7P45, LDHAP7, CRISPLD2, KLHL15, RP11-193H5.2, IER5L, PORCN, IL6, WEE1,
PCDHA6, RPL7AP66, SORCS2, TNIK, MELTF, AC067945.3, PVR, IPO8P1, SAMD11, PTGS1, DOK4, RP11-438L7.3, NREP, SCRG1, CBX4, HOXA2, MTHFD2P7, RPL5P35, DNAJC19P9, RPL15P18, SERTAD2, FBXO32, GOT2P3, VEGFA, EFEMP2

Transcription factor: HES1 (hes family bHLH transcription factor 1)
